# Inh L2 Pax6 Frem2 (id:301)

Organism: Homo sapiens
Source: Enrichr library HuBMAP ASCT plus B augmented w RNAseq Coexpression
Set type: marker genes of a cell type
Resource: https://hubmapconsortium.github.io/ccf-asct-reporter/

Genes (95):
COL1A1, IGFBP7, SCARF2, TPM2, TGFB1I1, VEGFC, EDNRA, COL6A1, COL3A1, TIMP3, ARHGAP23, SNAI2, COL16A1, FOXC2, CHST3, CERCAM, NECTIN2, EMILIN1, GLT8D2, PCOLCE, GAS6, LUM, OLFML3, GPC1, SRPX2,
GJA1, FBN1, COL5A1, MRC2, FKBP9, ADGRA2, COL12A1, EFEMP2, MFAP2, LOXL1, HSPG2, MXRA5, LRRC15, EFEMP1, LAMB2, SRPX, SCARA3, LAMC1, PDLIM4, POSTN, TUBB6, FSTL1, SYDE1, RHBDF1, TWIST2,
THBS2, SH3PXD2B, ANTXR1, MRGPRF, P3H3, COL4A1, CPZ, COL5A2, C1QTNF5, NGF, ADAMTS15, MXRA8, ADAMTS7, OBSL1, GLI2, HTRA3, COL6A2, MMP2, FAM20C, ARSI, CILP2, VASN, PXDN, ZNF503, TNC,
ISLR, LTBP2, ARHGEF17, EHD2, FNDC1, IGFBP6, LOXL2, BMP1, MMP14, OLFML2B, HTRA1, LOX, SERPINH1, MFAP4, CSPG4, BGN, FN1, COL1A2, FKBP10, COL4A2
